# peptide alpha-N-acetyltransferase activity (GO:0004596)

Organism: Drosophila melanogaster
Source: FlyEnrichr library GO Molecular Function 2018
Set type: genes annotated to a Gene Ontology molecular function

Genes (9):
- Naa30A (N(alpha)-acetyltransferase 30 A)
- Naa20A (N(alpha)-acetyltransferase 20 A)
- san (separation anxiety)
- Naa40 (N(alpha)-acetyltransferase 40)
- Naa60 (N(alpha)-acetyltransferase 60)
- Naa35 (N(alpha)-acetyltransferase 35)
- vnc (variable nurse cells)
- Naa15-16 (N(alpha)-acetyltransferase 15/16)
- psidin (phagocyte signaling impaired)
